PD241508
Homo sapiens, Probes & Drugs

Targets (5):
- ADRA1D (adrenoceptor alpha 1D): biochemical pActivity 6.04
- ADRA1A (adrenoceptor alpha 1A): biochemical pActivity 6.04
- ADRA1B (adrenoceptor alpha 1B): biochemical pActivity 6.04
- HTR2A (5-hydroxytryptamine receptor 2A): biochemical pActivity 7.68
- HTR1A (5-hydroxytryptamine receptor 1A): biochemical pActivity 6.26
